Regulator (lncRNA or gene): LINC00299 (long independently transcribed non-coding RNA 299)
Species: Homo sapiens
Database: LncTarD

Positively regulated targets (1):
- AURKA (aurora kinase A): Atherosclerosis, ceRNA(miR-490-3p), cell proliferation(+);apoptosis process(-);cell migration(+); PMID 30734057
